# amygdalohippocampal transition zone, left

Organism: Homo sapiens
Source: Harmonizome dataset Allen Brain Atlas Adult Human Brain Tissue Gene Expression Profiles
Set type: tissue
Association: gene-tissue associations by differential expression of gene across tissues
Measurement: gene expression by microarray

High expression (1016):
UTS2B, ACVR2A, UFM1, ALKAL2, ARHGAP6, ALB, PRSS35, LGALS2, CHCHD7, GMDS, PARP11, OPHN1, ZCWPW2, CAPN8, TRHR, C1QL2, MAP2, CSPG5, CHD3, LYPD1, SDHAF4, NCAM1-AS1, C9orf153, LOC392145, NABP1,
MYB, ATP2B4, HS6ST2, PKIA, ANKDD1A, NKAIN3, DCBLD1, OCM2, AFAP1, LOC728024, FAT4, CAMK2D, GRIP1, TEKT5, GLRA3, ZNF485, LONRF2, FGF4, WDR44, HTR3A, LINC02880, PMS2P1, TRPC4, PGAP1, SLC39A2,
NNAT, MIB1, F3, DRAXIN, ARGLU1, CASK, NHS, GLUD2, STEEP1, CCND3, CSMD3, ERLEC1P1, SERPINE1, ERBB4, MAP3K5, AUTS2, CHPT1, SLC25A30, IL33, RNPC3, TDRD5, GREB1L, PCDH11X, SLC15A2, ZFP69,
SLC2A12, IL1RAP, C1QTNF7, PTER, IGSF10, PRKAG2, HS2ST1, FSIP1, ADIRF, THNSL1, MTARC2, TADA1, RLIM, LRP8, RASA1, P2RX2, PLB1, PPM1M, RANBP3L, MCOLN3, SLC1A2, RWDD3, MGC2889, GARIN1B, KLF5,
CADM1, RHBDD2, WDR5, AOX1, CYB5B, C1QL4, RNF32, IGFBP5, MTRES1, IQCJ, BRWD1, USP46, MATN2, FAM107A, STON2, PTPRN2, SERP1, ROBO3, CPSF7, GOT1L1, PCDH11Y, PCDHB5, IQGAP2, LRCOL1, GLOD4,
EAF2, OLFM4, RNF217, NCOA2, FAM149A, SMARCA2, PLAAT5, ACADL, MOXD1, PIK3CG, LDB1, LINC00158, PSPC1, TTC23L, MCUB, DIAPH2, EFNB3, ZNF831, TCERG1, RGMB, MSL1, MT1H, IGFBP4, TIPE3, CCDC112,
ANKMY1, ETNPPL, NADK2, FYN, ZNF711, ADNP, INTU, PHF14, CDH4, EIF4EBP1, PDYN, DIAPH3, ZMYND11, NAA50, PAPLN, NUS1, EFNB1, MR1, HAND1, GAL3ST4, SLC39A12, SUSD4, NCAM2, TBC1D1, RPS24,
CRIM1, LINC01547, LRRTM2, ZNF483, ZRANB3, KCTD4, PAK1IP1, VGLL3, ABHD17C, TRIB1, TDRD9, M1AP, NUCKS1, AK5, GRIA1, DERL1, EIF3M, PNMA2, DIO3, PTN, ADGRV1, EXOSC3, PARD3, ZC3HAV1L, TRPC1,
S100Z, NR2F2, SLC8A1, LOC100128979, YWHAEP5, FAM151B, CDH2, GUF1, PTPRE, ADRA2C, ZNF667, CRIPT, C1QL3, CFD, ELAVL1, USP46-DT, NOVA2, ZNF736, KIAA0319, BEX4, CNR1, NR2E1, BCL9, MERTK, HNRNPH2,
IGF2BP3, FER, RGS20, MINK1, LINC02716, FERMT2, RALGPS2, E2F5, ZNF254, TRIQK, SEPTIN11, BMPR1B, PALLD, EGLN1, ZNF510, ANKRD13C, FBXO21, NAALADL2, PACRGL, PPFIA2, HECTD2, CRLS1, MCCC2, LOC647030, IL27RA,
PCDH8, CHSY1, PPP1R8, CCPG1, OLA1, TMOD2, MRPS17, CHMP1A, FAM181A, CAMSAP2, LOC729722, TMEM43, VRK1, GLT8D2, RAB3B, OR9Q1, CLMB, NDFIP1, PMS2P10, JAG1, ARID4A, UBR5, OR5M9, C2orf66, HES5,
ZNF428, TEKT4, DOCK7, CCDC171, MSTN, TRIM14, PALMD, RPS6KA6, ZMYM4, PABPC4, DSC2, CCL16, SLC7A11, MAMLD1, KIAA1328, EVC, ZNF790, ZNF714, CCDC7, GLUD1, ZMAT1, PPP1R3G, GNG2, UPF2, FIP1L1,
ACOX1, OTUD1, HYCC1, MIR9-1HG, SAXO2, GUCY2GP, LUC7L, ANKRD30BL, HCG18, ARHGAP28, YWHAH, ZBTB43, ATXN10, ARB2A, HADH, SYN2, PGRMC1, LACTB, LOC100129291, GRIA2, C6orf118, GPD2, USP10, LRPAP1, FHL1,
STOX1, SMIM11, ADRA1A, SHISA9, ANKRD30BP2, RHOJ, PIAS2, PYGO2, BCL2, MLC1, PTPRA, ELMOD1, MEIS2, RPN2, TTC14, SPON1, TOMM34, FGD6, LOC730110, DYNLRB1, COX7A2L, WBP11, TRAIP, DDX10P2, C3orf38,
PREPL, CRACR2A, SREK1, PNPLA8, MACROD2, TBC1D26, XIRP2, TTC3, PLPPR4, KIF22, TBC1D24, ACTR3BP2, PHLDB3, DIO3OS, SLC38A6, POM121B, SNRNP27, YWHAE, ABHD1, MAPK1, NDUFA5, DNAH6, MECOM, METTL26, ATP13A4,
ZC3H14, KRT1, IGFBP3, YWHAZ, ACADSB, RNF19B, RFC5, AUNIP, PJA2, ZNF138, TMEM254, PCNX1, TRAF3IP2, FAM162A, TRIM71, NIPSNAP3B, CMBL, KDM1B, PIK3C2A, LOC145837, SCML4, SYTL5, NR2F1, GOLM2, NXN,
ENY2, NUDT3, DEAF1, FAM171B, ZCCHC12, ARHGAP5, SUB1, TNIK, MATR3, NEK10, SIRPD, PTGFR, GPAM, TRIM24, DAP, KCNG1, E2F3, NAA30, TRNT1, CYP2C8, NSUN6, MTMR12, KRABD4, DSP, NOP14-AS1,
SEC61B, M6PR, RIGI, TSKS, SALL4, SPATC1, N4BP2L2, SLC1A3, EMX2OS, PTPRZ1, BCL11B, TG, CST7, RPP30, PSTK, S100A14, PPIL4, DNAJC5, PSMA3-AS1, MAOA, SLC4A4, ST6GALNAC5, ASB9, TMOD4, FNIP1,
CFAP44, DCLK2, XRCC5, MLLT3, TMA7, KCTD13, ZFAND5, CPE, RHOBTB3, GRXCR2, ZNF66, SPATA1, FAM25A, LOC643923, NDC1, PTPRJ, TMEM215, RGPD4, CLDN1, CNIH3, LOC642929, ZNF69, KPNA3, OR1I1, KRT7,
PTPRO, MRE11, ZBTB2, RBBP4P1, CDCA7, H2AC20, DCSTAMP, PUM1, ANKRD36BP1, MSH3, RNASEH1, HMGB3P22, DYNC2LI1, CPNE2, SOX9, EBAG9, TSPYL2, TSKU, MOB3A, ZFP69B, OSBPL8, AMOT, GLO1, PACRG, ROBO1,
NOS1, ACBD7, ZMYM3, IKZF4, LEMD3, MAPRE2, TAOK1, RREB1, TYW1, MAPRE3, TSPAN6, GSTM3, NAT16, DNAJC10, TMOD3, JAKMIP1, HYKK, DNAL4, MISO1, SETDB2, WDR17, ANKRD36BP2, GABRB1, GOPC, ANKRD45,
NFIB, FAM25C, SAMD9, TAB2, PRKCA, TP53BP2, FAM161B, FREM2, ETFRF1, UBR7, GTF2H1, FKBP1A, LOC401127, LINC00260, ZNF518B, PRDM16, CCDC88C, SKA3, DAAM1, DNAAF11, CCDC15, ATP6V1D, GNG10, SOWAHA, LYVE1,
VHL, MTHFD1, LSAMP, AVL9, DOCK4, AKIRIN2, CEACAM21, DMD, IL6, EGF, USP14, SGIP1, CTAGE15, TSPAN16, RSPO3, CHST9, CBX5, SLC3A1, TMEM243, MIPOL1, GDAP1, COL25A1, WDR86, GPATCH11, ZNF717,
SLC18B1, MEST, EZR, LOC441666, ACSL4, CD24, FAS, PLEKHO2, ACSS3, PTGER3, RPA4, CACNA1E, LAMA3, TMEM181, HNRNPLL, THSD7A, SAMD3, GOLGA8O, ELK1, ZNF311, PCDHGA9, MTA3, LRP11, TFDP1, UBQLN2,
PTPRG, ZNF286A, GABRG1, PRSS12, GABRA2, SMARCD3, TCF20, FAM204A, DSE, HIGD2B, GSTM5, RIN1, GJA1, PMS2P2, CCDC6, DUS4L, MAN1A1, PCDH20, ABCC9, CYFIP2, C1QL1, CCBE1, RAPGEFL1, ATRX, IFT74,
TNS3, MTM1, ANKRD20A9P, ZNF141, PRODH, RPL38, HTR1D, MSGN1, CROT, NPTN, WRN, ZNF84, TRDN, UBA5, CTTNBP2NL, ANKRD20A8P, ZFP37, SUCO, DNAH7, VPS50, CACNA1D, PRKACB, NLGN2, SYN1, GTF2H5,
CPNE6, NOPCHAP1, CHM, PABPC1L, C1QBP, THRA, CDC14A, BMP3, SEPTIN3, PKP2, ZNF438, RAMP1, DAW1, TP53RK, OR10A4, WARS2, RAB36, OR14A16, PEG10, ST8SIA3, THSD7B, DYRK3, MOCS2, LOC644422, RNASET2,
ELAPOR1, FOXO1, LOC100132261, WDR19, ZNF443, FLJ13224, RAB6C, GRAMD1C, MRPL1, C2CD2L, MRPS6, SMARCD1, KCNJ5-AS1, CLCC1, CDH3, KDM2A, RPL36, TMEM232, TOX3, MOCOS, GALNT16, IGFN1, PARD3B, ZNF75A, PPP6C,
RPL23AP53, FLJ38379, PON2, CBFA2T2, LRRC2, A2ML1, ALMS1P1, HMGB1P1, SLC1A4, MIR137HG, PDGFB, ETFA, JAK2, GJB2, IL17RD, AKR1E2, NAA15, DSCAML1, CSRNP3, EEF1A1P12, IRX5, HPCAL4, TRIM8, CCNT1, C8orf48,
SERTM1, YLPM1, TTC22, RHOT1, P2RY12, SMYD5, NUDT17, DNAL1, CD200R1, CD36, CEP83, FAM117B, GDI1, SMIM30, MRPS27, ADAM20, GPR39, RAB40B, ADD2, SH3RF3, RAB8B, CDK17, LOC646517, PHPT1, STX17-AS1,
LINC00471, FIBCD1, PABIR2, PRR14L, KBTBD6, CLIP4, AKAP7, CFL1, TTC28, PCDHGA12, KCNJ1, FNBP1L, ZNF594, LOC401777, DTNA, FBRSL1, FRMD3, SLC22A7, ITPR2, TPRX1, TOGARAM1, HEY1, CASP14, AMZ2P1, SPRED1,
NRP2, ACTB, NUP50, SLC60A2, NTSR2, ATP6V1E1, VIM, ATP9A, BPNT2, ZCCHC17, TTPA, TAF9B, PLCB2, NCAN, CALCRL, UQCC2, FEZF2, CDC5L, RBM12B, ABCA17P, ANKRD19P, AKAP14, PIP5K1A, LRRC4B, GNAL,
LRRFIP1, SUMO1, JUN, TEAD1, CCDC117, CXCL2, SFN, LOC401131, CRIPAK, MT1E, RRP7A, ANKRD20A12P, DTWD1, SEMA3C, PAPSS1, TGFBR3, MORC1, PRDM15, NR4A3, PLSCR4, OTUD6B, GPC4, SPACA5, GOLGA8EP, NTAN1,
ADAMTSL4-AS1, SORBS1, PCDHB4, ADAMTS7, MIS18BP1, ERLIN1, DACH2, FAAP24, SMG1P5, CARM1, NCAPG2, RTL9, SLC26A8, NOTCH2, CASTOR1, FLACC1, FOXK2, PLK2, GSTM1, AHNAK, ANKRD20A3P, LOC440792, CORO1C, CEP89, ZNF883,
DNAJC24, SNRNP70, SIPA1L1, BBS5, UCHL3, PROS1, NSG2, LDOC1, FNDC3B, BRAF, GTF2IRD2P1, OR51S1, IRS2, PRKCG, SGPP1, ZWILCH, PLIN5, CCN3, LGI1, RFPL3S, GPR137B, LCE1E, DCN, LINC01551, ABCA1,
OR1L4, GEM, RLIMP3, GOLM1, CCL17, ZKSCAN3, ATE1, AK4, SETD3, ASTN1, SLC2A9, TSBP1, AQP4, ARRB1, PSAT1, SNRPF, TOP1P1, TRIM15, MIR4435-2HG, IDS, TMEM63B, CFAP92, HACD2, GPR179, B3GALT1,
OR2G6, WDR97, SHISA7, XPO7, IMPDH2, DTD1, ZNF277, SESN3, RPL36A, SRI, GABRQ, CASS4, KRTAP17-1, SAP130, CCL25, HMGB4, DRC11, DPY19L3, ZNRF2P1, VTI1A, NDUFAF7, RYR3, DYRK4, MOB1B, NCBP2,
CWF19L1, PTMS, DDI2, USP25, ERICH3, SDK2, SUN3, R3HDM4, ATAD1, SAYSD1, TRPV3, PCDHGC5, CR1, CC2D2A, CHI3L2, DDX6, NHSL1, C7orf57, PLAA, LOC100294033, PYGL, YAP1, RPRD2, RPL32, MSANTD1,
SMPD3, TBL1X, ADCYAP1R1, ZDBF2, NUCB2, SLC6A1, GAL3ST2, SYNGAP1, SAMD8, TMEM272, CSNK1D, SLCO1C1, CBLN4, MT1G, RTP5, TOMM20L, FIRRE, SLC2A13, ZNF71, SLC30A10, NSUN7, KLK4, UBN2, ACVR1, NOL8,
NDUFS4, PNPLA5, DNAH9, GUCY2F, RDH10, HMGN5, DESI1, KL, FGFR3, TBC1D32, FAM9B, NR2C2, CES3, TIMP2, TDRP, ARHGEF28, DCLK3, DDX20, SMARCA4, ARMC2, ERO1A, MIR9-2HG, CEP290, FIBIN, RGS14,
CASP6, CRNN, LRRN2, ZCCHC18, WDR75, MILR1, ARPC5, MT3, PEX13, LOC389607, LEF1-AS1, PLXNC1, MIR663AHG, TOM1L1, ARL1, CLPX

Low expression (574):
GBE1 NSUN5P1 GFER DCPS NUDT22 POPDC2 SEPTIN12 CRADD SKIC8 SLC35C1 PELO ZSCAN29 YIPF3 PIGO SCLY KIAA2013 RNF214 PLPP7 ARIH2 OGFOD2 ALDH1A1 B3GALT4 MIS12 SERTAD4-AS1 AAAS
TRAF2 VEGFD ACTRT3 METTL21A HMBS MLPH LAMA2 REPIN1 LOC148413 TMEM184C GLA VPS26A EIF2B2 ECRG4 P2RX6 PHF23 ADSS1 DNMT1 GOLGA2 GOT2 PAIP2 MXRA7 TMEM11 MTMR2 SLC10A3
STN1 SLC39A13 HSD17B1 SBF1 CDC42SE1 RTCB MGP ABCF3 SLC2A11 SNX24 PDAP1 FAM53B F10 LOC389332 TMEM223 ABHD16A GALT LONP1 ALDH1A3 LRRC47 SORL1 EIF2B4 CHD4 ALG14 EMCN
INTS15 COG4 GPN2 CNPPD1 PRECSIT STAT2 RILP GIMAP6 PREB RRP15 INTS14 DHRS7B GPKOW PARL CYB561D2 CTSD TINF2 EXTL2 PIM3 ADAMTSL2 HGS SLC29A2 MYO9B NR1H2 NIT1
CA1 DDX56 HM13 EML2 NFKB1 EIF3IP1 C17orf75 AGO2 SLC2A1 POLR3D GATD3 FECH THOC5 RNH1 ZNF641 UNC5B-AS1 FLAD1 LMTK1 TMEM198B EBLN2 SMIM12 E2F6 ALKBH2 LMBRD1 ZFYVE19
RRAD CKAP2 NEU4 SMPD1 YJU2B LSG1 ELMO3 FAM13A-AS1 CCM2L TMEM88 HSPA8 HR SHARPIN NSUN5P2 SSH3 PLEKHH3 FCHSD1 METTL25B GDI2 DTYMK GEMIN7 NAE1 MAP7D1 GHDC FLII
SPECC1L MAP2K2 UBR4 FNDC5 SAMM50 WWP2 GOLGA2P5 LOC100133091 CIAPIN1 KIR3DL3 SFXN4 TIE1 NPLOC4 CATSPER2P1 SLC4A9 SHD ARHGEF10L COX14 FANCC POLL IL23A HSPA12B ACTR6 KPNA6 COA1
VKORC1 SNX17 MVP LOC644006 COL4A4 GALNS NUDT16L1 LOC100129138 CIAO2A KEAP1 SEC24A ITIH5 ELOVL1 HBEGF NSD1 GABARAPL3 DPP3 ESYT1 CPEB1 RNF167 DDX39A TSEN15 MED22 CDKN1B GPS2
STARD10 FBXW4 RER1 TRPC4AP MFSD11 ORC2 LOC100268168 KLHL18 ACAD9 LMBR1L FAIM2 TMEM79 STK39 PSMB5 C14orf119 SNAPC2 SNX11 SLC38A10 FAM20C OR1D5 PDLIM2 TIMMDC1 DDX1 GTF3C3 NEURL2
PIGT NRBP1 POM121L1P LURAP1L GMPS PRUNE2 AQP7 AFAP1L1 TIMELESS CDCA8 SLC35B2 CLK3 SRPRB GRK6 MAP3K14 DCAF10 DXO LIPT2 STK16 C3orf18 LOC645937 TEX261 PLA2G5 RGMA CD3G
SKIC2 SRPK3 KRT10-AS1 FOXRED1 MRPL48 LOC100128239 ACSF3 FKBP2 JAG2 STARD9 NTHL1 INPP5K LY6S-AS1 NOC2L ELP1 PLA2G6 EMC1 VRK3 NABP2 PEBP4 DCBLD2 MIGA1 DOHH ATP5MC3 BRF1
UQCC1 TSSC4 RELL2 CCM2 SCAMP3 DHX36 RARS2 THAP7 CYB561A3 RNF26 AVPI1 SDHAP1 TNFRSF8 CHRNE PC EIF6 LYPLA1 RNF220 TBX1 TM4SF1 GTF2A2 SLC38A5 CCNQP1 ZNF490 PWP2
RABEPK CDR2L SEC22B ITGA11 DET1 CARD19 TMEM59 PGK1 ATAD3A ZKSCAN7 COMMD8 HAGHL LRCH1 PIGH JKAMP NIF3L1 CTSL NFIC GPR108 RDH12 COQ5 ZNF3 TGDS CTNS SPAG4
MOB2 OSER1 C8orf33 MLYCD TIFA ISOC2 NIPAL3 GALNT12 SDHAF1 TMEM45B THG1L GARRE1 NXPH3 TDP1 HARBI1 ANKRD13A EIF4H CDK11A ST7-AS1 KCTD9P6 RP9 TMX2 KCNH2 LOC407835 AATF
FAM222A MYL12A COX17 FLJ16124 DNASE1L1 SART1 APBB3 ATF4 MAP1LC3A PRPSAP1 PVALB MRPS18B LDLRAD4 NUP62 MPP1 SUN2 RMDN3 FXYD4 DCTN2 CYBC1 OSGIN2 ALKBH3 MSH6 NUDT13 ESAM
PHKG2 SERF1A TBL3 PIGM FCHO1 ELAC2 WDR45 KANK3 PTH1R SNHG11 VMP1 SLC7A14 TMEM192 TCEAL6 F5 EIF3G TMEM204 TIRAP NAXE LRWD1 CLN5 FADD COL7A1 HPS6 REXO2
HS1BP3 SLC47A1 TMEM129 MED20 ORMDL2 TNFSF10 TBCB GNL2 OGDHL PLA2G4C SLC29A1 TRMT61B ZNF281 IRF3 VARS1 NOMO2 ZSCAN31 RNF14 RCAN3 ZMAT5 LAMTOR5 SRARP YBEY IVNS1ABP HRCT1
CCNDBP1 NET1 ARRDC1-AS1 METTL13 GPX3 SHKBP1 GALE NOTCH3 PTPRH CPT2 PLAT SRA1 LINC01003 COPA USP48 CNTN2 PMPCB SPNS1 MAN2A2 TSC22D3 RBPJP6 FGF9 CD320 TESK2 CFL2
DHRS1 IMMT DNAJC27 ZNF576 GSTT1 MTMR14 ARF6 AKR1A1 TAGLN GABARAPL2 GAREM1 CLCN4 SELENOO MRPL38 HMOX2 ST3GAL4 NCAPD3 TRMT2A INSL3 TCTN3 PEF1 C1orf56 GRAMD1A COG3 PPP1R12C
MUS81 MANBA CDC20 PRX TPGS1 CLP1 CCT2 IFFO1 PIN1 MCRS1 WDR83 DHX30 DNAAF2 CEP63 FIS1 HSD17B8 RCBTB1 SLC39A8 C6orf136 KDM7A SYNGR2 MOSMO RAB5IF INSR DIPK1B
MYO18A FAM50A MRPL36 RPA3 DUSP12 EMC4 MMP19 RAP1GDS1 DACH1 WDR46 MANF ANXA2P3 NUP210 CRTAC1 GSTO1 TRMU SLC39A14 AIFM1 SPHK1 FBXO33 ABCA2 SSNA1 KIF1C IARS1 SPPL2B
DTX4 RHOB OCEL1 KLHL26 FPGS LOC338620 AMER1 UQCRC1 ATP6V0E2 PNPLA2 MRPL22 PIP5KL1 UQCC4 RAB33A CD300C SLC35F6 DHX8 VWA2 DGUOK SCAMP4 ARHGEF17 USP13 TEPSIN WDR55 DEF8
CDIP1 GMPPA PLOD3 CD9 GGT5 EXD3 ABCB10 APBB1 LMF2 COL6A2 PHYH MTFP1 TMEM203 DDX46 ING3 MGAT5 GPAT3 GK CLN8 TMEM169 MRPS7 SLC25A42 PIDD1 SEMA4C
